Organism: Xenopus tropicalis
Source: Gene Ontology annotations
Aspect: molecular function
Evidence codes: IBA biological aspect of ancestor; IEA electronic annotation

Genes annotated directly (1):
- pkd2l1 (polycystic kidney disease 2-like 1): enables, IBA

Genes annotated directly: enables, IEA (8):
kcnn4 kcnn2 kcnmb2 kcnn3 kcnmb1 kcnn1 kcnmb3 kcnmb4

Further genes annotated to more specific terms (2):
- kcnma1
- LOC101730557

GO term: calcium-activated potassium channel activity
Enables the transmembrane transfer of a potassium cation by a channel that opens when a calcium cation has been bound by the channel complex or one of its constituent parts.
Identifier: GO:0015269
Parent terms: is a calcium-activated cation channel activity; is a potassium channel activity
Child terms with annotated genes: small conductance calcium-activated potassium channel activity (5); intermediate conductance calcium-activated potassium channel activity (1); large conductance calcium-activated potassium channel activity (1)
